Organism: Drosophila melanogaster
Source: Alliance of Genome Resources disease annotations
Evidence codes: IEA electronic annotation

Associated genes (12):
- bib (big brain): implicated via orthology, IEA based on AQP4 (Hsa)
- Cat (Catalase): implicated via orthology, IEA based on CAT (Hsa)
- CatB (Catalase B): implicated via orthology, IEA based on CAT (Hsa)
- Drip (drip): implicated via orthology, IEA based on AQP4 (Hsa)
- Eglp1 (Entomoglyceroporin 1): implicated via orthology, IEA based on AQP4 (Hsa)
- Eglp2 (Entomoglyceroporin 2): implicated via orthology, IEA based on AQP4 (Hsa)
- Eglp4 (Entomoglyceroporin 4): implicated via orthology, IEA based on AQP4 (Hsa)
- GstT1 (Glutathione S transferase T1): implicated via orthology, IEA based on GSTT1 (Hsa)
- GstT2 (Glutathione S transferase T2): implicated via orthology, IEA based on GSTT1 (Hsa)
- GstT3 (Glutathione S transferase T3): implicated via orthology, IEA based on GSTT1 (Hsa)
- GstT4 (Glutathione S transferase T4): implicated via orthology, IEA based on GSTT1 (Hsa)
- Sod2 (Superoxide dismutase 2 (Mn)): implicated via orthology, IEA based on SOD2 (Hsa)

Further genes annotated to more specific terms (21):
Cht2, Cht11, Cht5, Hasp, fw, Idgf2, Cht10, Idgf5, sima, Idgf3, Idgf6, Idgf4, Pvr, Nos, Cht8, Cht7, Spn85F, Cht9, Cht4, CG43366, Idgf1

Disease: optic neuritis
An optic nerve disease that results in inflammation located in optic nerve which may cause a complete or partial loss of vision.
Identifier: DOID:1210
Synonyms: anterior optic neuritis; neuropapillitis; posterior optic neuritis
Parent terms: is a optic nerve disease
Child terms with annotated genes: retinal edema (7); neuromyelitis optica (19)
